Organism: Caenorhabditis elegans
Source: Alliance of Genome Resources disease annotations
Evidence codes: IEA electronic annotation

Associated genes (1):
- sox-4 (Sex-determining region Y protein): implicated via orthology, IEA based on SRY (Hsa)

Disease: 46,XY sex reversal 1
A 46 XY sex reversal characterized by an XY karyotype, phenotypically female genitalia and failure to develop secondary sexual characteristics at puberty including menstruation that has material basis in hemizygous mutation in SRY on chromosome Yp11.2.
Identifier: DOID:0111778
Synonyms: 46,XY gonadal dysgenesis, complete, SRY-related; 46,XY sex reversal, SRY-related; Gonadal Dysgenesis, Xy Female Type; SRXY1
Parent terms: is a Y-linked monogenic disease; is a 46,XY complete gonadal dysgenesis; is a Ovotesticular Disorders of Sex Development
